GO term: tetrahydrofolate biosynthetic process
Species: Nakaseomyces glabratus CBS 138
Database: Gene Ontology annotations
Description: The chemical reactions and pathways resulting in the formation of tetrahydrofolate, 5,6,7,8-tetrahydrofolic acid, a folate derivative bearing additional hydrogens on the pterin group.
Identifier: GO:0046654
Synonyms: tetrahydrofolate anabolism; tetrahydrofolate biosynthesis; tetrahydrofolate formation; tetrahydrofolate synthesis
Parent terms: is a folic acid-containing compound biosynthetic process; is a tetrahydrofolate metabolic process
Child terms with annotated genes: 10-formyltetrahydrofolate biosynthetic process (1); tetrahydrofolate interconversion (2)
Aspect: biological process
Evidence codes: IEA electronic annotation

Genes annotated directly (1):
- CAGL0F08503g: acts upstream of or within, IEA

Further genes annotated to more specific terms (3):
CAGL0K00913g SHM1 SHM2
